GO term: histone H3K36 demethylase activity
Species: Bos taurus
Database: Gene Ontology annotations
Description: Catalysis of the removal of a methyl group from a modified lysine residue at position 36 of the histone H3 protein. This is a dioxygenase reaction that is dependent on Fe(II) and 2-oxoglutarate.
Identifier: GO:0051864
Synonyms: [histone-H3]-lysine-36 demethylase activity; histone demethylase activity (H3-K36 specific); histone H3-K36 demethylase activity; histone H3-lysine-36 demethylase activity; histone H3-methyl-lysine-36 demethylase activity; histone-lysine (H3-K36) demethylase activity
Parent terms: is a 2-oxoglutarate-dependent dioxygenase activity; is a histone H3 demethylase activity
Child terms with annotated genes: histone H3K36me/H3K36me2 demethylase activity (3); histone H3K36me2/H3K36me3 demethylase activity (1)
Aspect: molecular function
Evidence codes: IBA biological aspect of ancestor; IEA electronic annotation; ISS sequence or structural similarity

Genes annotated directly (5):
- RIOX1 (ribosomal oxygenase 1): enables, ISS; IBA; IEA
- KDM8 (lysine demethylase 8): enables, IEA; ISS; IBA
- RIOX2 (ribosomal oxygenase 2): enables, IBA
- KDM4A (lysine demethylase 4A): enables, IBA; IEA
- KDM2A (lysine demethylase 2A): enables, IBA; IEA

Genes annotated directly: enables, IEA (4):
- KDM4C (lysine demethylase 4C)
- KDM2B (lysine demethylase 2B)
- KDM7A (lysine demethylase 7A)
- KDM4B (lysine demethylase 4B)
